# 17989719-SuppTableS2a

Organism: Homo sapiens
Source: Harmonizome dataset GeneSigDB Published Gene Signatures
Set type: PubMedID
Association: gene-PubMedID associations by PubMedID of publication reporting gene signature
Measurement: association by data aggregation

Genes (12):
CCL5 CD3D CXCL12 CXCL9 FGL2 GZMA GZMK GZMM IL32 ITK LCK SH2D1A

Study: PMID:17989719
Link: http://genesigdb.org/genesigdb/signaturedetail.jsp?signatureId=17989719-SuppTableS2a
